Organism: Homo sapiens
Source: Harmonizome dataset COSMIC Cell Line Gene CNV Profiles
Set type: cell line
Association: gene-cell line associations by copy number variation of gene across cell lines
Measurement: copy number variation by microarray

High copy number (52):
- ANTXR1 (ANTXR cell adhesion molecule 1)
- GKN2 (gastrokine 2)
- GKN1 (gastrokine 1)
- ETAA1 (ETAA1 activator of ATR kinase)
- MIR3126 (microRNA 3126)
- LOC644838
- MEIS1 (Meis homeobox 1)
- LRATD1 (LRAT domain containing 1)
- PPIAL4D (peptidylprolyl isomerase A like 4D)
- NBPF14 (NBPF member 14)
- PPIAL4A (peptidylprolyl isomerase A like 4A)
- MIR5087 (microRNA 5087)
- NBPF9 (NBPF member 9)
- GJA8 (gap junction protein alpha 8)
- ITGA10 (integrin subunit alpha 10)
- NUDT17 (nudix hydrolase 17)
- PDZK1 (PDZ domain containing 1)
- GPHRB (golgi pH regulator B)
- LIX1L (limb and CNS expressed 1 like)
- CD160 (CD160 molecule)
- RBM8A (RNA binding motif protein 8A)
- PIAS3 (protein inhibitor of activated STAT 3)
- GNRHR2 (gonadotropin releasing hormone receptor 2 (pseudogene))
- PEX11B (peroxisomal biogenesis factor 11 beta)
- POLR3C (RNA polymerase III subunit C)
- RNF115 (ring finger protein 115)
- ANKRD35 (ankyrin repeat domain 35)
- GJA5 (gap junction protein alpha 5)
- POLR3GL (RNA polymerase III subunit GL)
- GPHRA (golgi pH regulator A)
- NBPF8 (NBPF member 8)
- ANKRD34A (ankyrin repeat domain 34A)
- ACP6 (acid phosphatase 6, lysophosphatidic)
- LOC728989 (phosphodiesterase 4D interacting protein pseudogene)
- HYDIN2 (HYDIN axonemal central pair apparatus protein 2 (pseudogene))
- NBPF10 (NBPF member 10)
- FMO5 (flavin containing dimethylaniline monoxygenase 5)
- BCL9 (BCL9 transcription coactivator)
- NBPF12 (NBPF member 12)
- CHD1L (chromodomain helicase DNA binding protein 1 like)
- NBPF13P (NBPF member 13, pseudogene)
- PRKAB2 (protein kinase AMP-activated non-catalytic subunit beta 2)
- LINC00624 (long independently transcribed non-coding RNA 624)
- NBAS (NBAS subunit of NRZ tethering complex)
- DDX1 (DEAD-box helicase 1)
- MYCNOS (MYCN opposite strand)
- MYCN (MYCN proto-oncogene, bHLH transcription factor)
- NBPF15 (NBPF member 15)
- PPIAL4E (peptidylprolyl isomerase A like 4E)
- PPIAL4F (peptidylprolyl isomerase A like 4F)
- LOC388692
- LOC645166

Low copy number (2):
RHD, ARHGEF9

Gene list: IMR-5
